division septum assembly
Escherichia coli K-12, Gene Ontology annotations

The assembly and arrangement of a septum that spans the plasma membrane interface between progeny cells following cytokinesis. The progeny cells that form a division septum are not able to exchange intracellular material.

Identifier: GO:0000917
Synonyms: division septum formation; formation of division septum
Parent terms: is a cell septum assembly
Child terms with annotated genes: division septum site selection (4)
Aspect: biological process
Evidence codes: IBA biological aspect of ancestor; IMP mutant phenotype; NAS non-traceable author statement

Genes annotated directly (13):
- ftsA (cell division protein FtsA): involved in, NAS PMID:28419603
- ftsB (cell division protein FtsB): involved in, NAS PMID:28419603
- ftsE (cell division protein FtsE): involved in, NAS PMID:28419603
- ftsI (peptidoglycan DD-transpeptidase FtsI): involved in, NAS PMID:28419603
- ftsK (cell division DNA translocase FtsK): involved in, NAS PMID:28419603
- ftsL (cell division protein FtsL): involved in, NAS PMID:28419603
- ftsN (cell division protein FtsN): acts upstream of or within, IMP PMID:9282742 | involved in, NAS PMID:28419603
- ftsQ (cell division protein FtsQ): acts upstream of or within, IMP PMID:2007547 | involved in, NAS PMID:28419603; IBA
- ftsW (peptidoglycan glycosyltransferase FtsW): involved in, NAS PMID:28419603
- ftsX (cell division protein FtsX): involved in, NAS PMID:28419603
- ftsZ (cell division protein FtsZ): involved in, NAS PMID:28419603
- zapA (cell division protein ZapA): acts upstream of or within, IMP PMID:20487275 | involved in, IBA
- zipA (cell division protein ZipA): acts upstream of or within, IMP PMID:9008158 | involved in, NAS PMID:28419603; IBA

Complexes and other annotated entities (1):
- Divisome complex: involved in, NAS PMID:28419603

Further genes annotated to more specific terms (4):
minC, minD, minE, slmA
